# GJB2

Organism: Homo sapiens
Source: Harmonizome dataset Pathway Commons Protein-Protein Interactions
Set type: interacting protein
Association: protein-protein associations from low-throughput or high-throughput protein-protein interaction data
Measurement: association by data aggregation

gap junction protein, beta 2, 26kDa. This gene encodes a member of the gap junction protein family. The gap junctions were first characterized by electron microscopy as regionally specialized structures on plasma membranes of contacting adherent cells. These structures were shown to consist of cell-to-cell channels that facilitate the transfer of ions and small molecules between cells. The gap junction proteins, also known as connexins, purified from fractions of enriched gap junctions from different tissues differ. According to sequence similarities at the nucleotide and amino acid levels, the gap junction proteins are divided into two categories, alpha and beta. Mutations in this gene are responsible for as much as 50% of pre-lingual, recessive deafness. [provided by RefSeq, Oct 2008] (NCBI Entrez Gene Database, 2706)

Genes (8):
UBC, GJB6, CD14, SKP1, CAV1, GJB1, CNST, FBXO2

Link: http://www.ncbi.nlm.nih.gov/gene/2706
